Organism: Xenopus laevis
Source: Gene Ontology annotations
Aspect: biological process
Evidence codes: IEA electronic annotation; IMP mutant phenotype

Genes annotated directly (1):
- shroom3.L (shroom family member 3 L homeolog): acts upstream of or within, IMP PMID:16987870

Genes annotated directly: acts upstream of or within, IEA (4):
fat3.L, fat3.S, fry.L, fryl.L

Further genes annotated to more specific terms (40):
- abitram.S (actin binding transcription modulator S homeolog)
- app.L (amyloid beta precursor protein L homeolog)
- bcan.S (brevican S homeolog)
- bmp7.L (bone morphogenetic protein 7, gene 1 L homeolog)
- bmp7.S (bone morphogenetic protein 7, gene 1 S homeolog)
- ctnna2.L (catenin alpha 2 L homeolog)
- dcc.L (DCC netrin 1 receptor L homeolog)
- dcc.S (DCC netrin 1 receptor S homeolog)
- draxin.L (dorsal inhibitory axon guidance protein L homeolog)
- draxin.S (dorsal inhibitory axon guidance protein S homeolog)
- ephb1.S (EPH receptor B1 S homeolog)
- fgf4.L (fibroblast growth factor 4 (heparin secretory transforming protein 1, Kaposi sarcoma oncogene) L homeolog)
- flrt3.S (fibronectin leucine rich transmembrane protein 3 S homeolog)
- foxb1.S (forkhead box B1 S homeolog)
- impact.L (impact RWD domain protein L homeolog)
- lhx1.L (LIM homeobox 1 L homeolog)
- lhx9.S (LIM homeobox 9 S homeolog)
- llph.S (LLPH S homeolog)
- lrp2.L (LDL receptor related protein 2 L homeolog)
- nrp1.L (neuropilin 1 L homeolog)
- nrp2.L (neuropilin 2 L homeolog)
- nrp2.S (neuropilin 2 S homeolog)
- nyap1.L (neuronal tyrosine-phosphorylated phosphoinositide-3-kinase adaptor 1 L homeolog)
- pak1.S (p21 protein (Cdc42/Rac)-activated kinase 1 S homeolog)
- plxna3.L (plexin A3 L homeolog)
- plxna4.L (plexin A4 L homeolog)
- plxna4.S (plexin A4 S homeolog)
- prox1.L (prospero homeobox 1 L homeolog)
- rab5a.L (RAB5A, member RAS oncogene family L homeolog)
- rara.S (retinoic acid receptor alpha S homeolog)
- rilpl1.L (Rab interacting lysosomal protein-like 1 L homeolog)
- rilpl2.L (Rab interacting lysosomal protein like 2 L homeolog)
- robo1.L (roundabout guidance receptor 1 L homeolog)
- robo1.S (roundabout guidance receptor 1 S homeolog)
- sema3a.L (semaphorin 3A L homeolog)
- sema3a.S (semaphorin 3A S homeolog)
- slit2.S (slit guidance ligand 2 S homeolog)
- spast.L (spastin L homeolog)
- spast.S (spastin S homeolog)
- vsig1.L (V-set and immunoglobulin domain containing 1 L homeolog)

GO term: cell morphogenesis
The developmental process in which the size or shape of a cell is generated and organized.
Identifier: GO:0000902
Synonyms: cellular morphogenesis
Parent terms: is a anatomical structure morphogenesis
Child terms with annotated genes: epithelial cell morphogenesis (4); unidimensional cell growth (1); cell morphogenesis involved in neuron differentiation (27); cell projection morphogenesis (34); lens fiber cell morphogenesis (1)
